Coffin-Siris syndrome 11
Mus musculus, Alliance of Genome Resources disease annotations

A Coffin-Siris syndrome characterized by global developmental delay and impaired intellectual development associated with hypotonia, feeding difficulties, and variable dysmorphic features that has material basis in heterozygous mutation in the SMARCD1 gene on chromosome 12q13.12.

Identifier: DOID:0112372
Synonyms: CSS11
Parent terms: is a Coffin-Siris syndrome
Evidence codes: IEA electronic annotation

Associated genes (1):
- Smarcd1 (SWI/SNF related BAF chromatin remodeling complex subunit D1): implicated via orthology, IEA based on SMARCD1 (Hsa)
